Disease: uterine carcinosarcoma
Species: Caenorhabditis elegans
Database: Alliance of Genome Resources disease annotations
Description: A uterine body mixed cancer that has material basis in both endometrial carcinoma and sarcoma.
Identifier: DOID:6171
Synonyms: Carcinosarcoma of uterus; malignant mixed mesodermal (Mullerian) tumor; malignant mixed Mullerian tumor; Malignant mixed Mullerian tumour of uterus; mixed mesodermal (Mullerian) tumor; mixed mullerian sarcoma of uterus
Parent terms: is a uterine body mixed cancer; is a carcinosarcoma
Evidence codes: IEA electronic annotation

Associated genes (1):
- F59F5.3 (Protein kinase domain-containing protein): marker via orthology, IEA based on KIT (Hsa)
